camurati-engelmann disease
Homo sapiens, Harmonizome dataset DISEASES Text-mining Gene-Disease Association Evidence Scores

An osteosclerosis that has_material_basis_in mutations in the TGFB1 gene which results_in increased bone density located_in long bone. (Human Disease Ontology, DOID_4997)

Set type: disease
Association: gene-disease associations from automated text-mining of biomedical literature
Measurement: association by text-mining

Genes (40):
TMEM165, TGFB1, TGFBR1, LRP5, TGFBR2, ADAM28, ANKH, BMP1, ACVR1, IRAK4, ALPL, LOXL2, IL12RB1, ALPG, ALPP, TNFRSF11A, HDAC4, SP7, MSX2, MSX1, IHH, CALCA, BGLAP, SQSTM1, SOST,
SMAD7, TNFSF11, CTSK, FLNA, GNAS, RUNX2, ATP12A, ATP4A, SMAD3, FGFR3, MYD88, COL1A2, ADCY2, SMAD4, SMAD2
